Organism: Homo sapiens
Source: Enrichr library PFOCR Pathways 2023
Set type: genes read from a pathway figure of a published paper
Resource: https://pfocr.wikipathways.org/

Genes (15):
APC, JUN, SKP1, SOST, ACE2, DAAM1, NLK, STOM, NOTUM, SIAH1, WIF1, INVS, SMAD4, RYK, CUL1

Gene list: PMC7171331 F7
Study: PMC7171331
